# GOMF_CYCLIC_NUCLEOTIDE_DEPENDENT_PROTEIN_KINASE_ACTIVITY

Organism: Homo sapiens
Source: MSigDB 2026.2.Hs, GO molecular function

cyclic nucleotide-dependent protein kinase activity

Members (8):
- PRKAA1 (protein kinase AMP-activated catalytic subunit alpha 1)
- PRKACA (protein kinase cAMP-activated catalytic subunit alpha)
- PRKACB (protein kinase cAMP-activated catalytic subunit beta)
- PRKACG (protein kinase cAMP-activated catalytic subunit gamma)
- PRKAG1 (protein kinase AMP-activated non-catalytic subunit gamma 1)
- PRKG1 (protein kinase cGMP-dependent 1)
- PRKG2 (protein kinase cGMP-dependent 2)
- PRKX (protein kinase cAMP-dependent X-linked catalytic subunit)

Exact source: GO:0004690
